Organism: Homo sapiens
Source: Harmonizome dataset DISEASES Text-mining Gene-Disease Association Evidence Scores
Set type: disease
Association: gene-disease associations from automated text-mining of biomedical literature
Measurement: association by text-mining

Genes (10):
PER3 CP ACP3 ACE GUSB PLA2G1B TSPO PCNA DNAH8 MPO

Set: anthracosilicosis
